Organism: Homo sapiens
Source: Harmonizome dataset Pathway Commons Protein-Protein Interactions
Set type: interacting protein
Association: protein-protein associations from low-throughput or high-throughput protein-protein interaction data
Measurement: association by data aggregation

Genes (2261):
AAK1, AAMP, AARS1, AARS2, AASS, ABCB7, ABCD3, ABCE1, ABCF1, ABHD12, ABR, ABRAXAS1, ABRAXAS2, ACACA, ACAD9, ACADM, ACADVL, ACAP2, ACAT1, ACBD3, ACBD5, ACLY, ACO2, ACOT11, ACOT13,
ACOT8, ACOT9, ACOX1, ACP1, ACSL3, ACSL5, ACSM3, ACTA1, ACTA2, ACTB, ACTBL2, ACTC1, ACTG1, ACTN1, ACTN4, ACTR1B, ACTR3, ADAM10, ADAMTSL4, ADAP1, ADD1, ADD3, ADRB2, ADRM1, AFDN,
AFG3L2, AGFG1, AGK, AGL, AGO1, AGO2, AGPS, AHCY, AHNAK, AHSA1, AHSG, AIDA, AIF1, AIFM1, AIMP1, AIMP2, AIP, AK2, AKAP11, AKAP8L, AKR1C1, AKR7A2, AKT1, AKT1S1, ALB,
ALDH18A1, ALDH1B1, ALDH1L2, ALDH2, ALDH3A2, ALDH8A1, ALDH9A1, ALDOA, ALDOC, ALG1, ALYREF, AMPD1, ANAPC1, ANK2, ANKFY1, ANKHD1, ANKRD11, ANKRD17, ANP32A, ANP32B, ANXA1, ANXA11, ANXA2, ANXA3, ANXA4,
ANXA5, ANXA6, ANXA7, ANXA9, AP1B1, AP1G1, AP1G2, AP1M1, AP1M2, AP2A1, AP2A2, AP2B1, AP2M1, AP2S1, AP3B1, AP3D1, AP3S1, APMAP, APOBEC3B, APOBEC3C, APOE, APPL1, APRT, AR, ARAP1,
ARCN1, ARF1, ARF3, ARF4, ARF5, ARF6, ARFGEF2, ARG1, ARHGAP1, ARHGAP35, ARHGAP8, ARHGEF1, ARHGEF10L, ARL1, ARL2, ARL6IP1, ARL8A, ARPC3, ARPC4, ASAH1, ASNS, ASPH, ASPSCR1, ASS1, ATAD3A,
ATAD3B, ATF2, ATG16L1, ATG2A, ATG2B, ATG3, ATG4B, ATG5, ATG7, ATL3, ATM, ATP1A1, ATP1B3, ATP2A2, ATP2A3, ATP5F1A, ATP5F1B, ATP5F1C, ATP5F1D, ATP5ME, ATP5MF, ATP5MG, ATP5MK, ATP5PB, ATP5PD,
ATP5PF, ATP5PO, ATP6V0C, ATP6V0D1, ATP6V1A, ATP6V1B2, ATP6V1C1, ATP6V1C2, ATP6V1D, ATP6V1E1, ATP6V1G1, ATP6V1G2, ATP6V1H, ATXN10, ATXN2L, AUP1, AURKA, AURKB, AZGP1, AZI2, B3GAT3, BABAM1, BABAM2, BAG2, BAG4,
BAG5, BAG6, BASP1, BAX, BAZ1A, BAZ1B, BCAP29, BCAP31, BCCIP, BCKDHA, BCL2L2-PABPN1, BET1, BIN1, BLOC1S5, BLOC1S6, BMP2K, BOLA2, BRCC3, BRIX1, BRMS1, BROX, BSG, BUB3, BYSL, BZW1,
BZW2, C11orf68, C18orf32, C1QBP, C3, CAB39, CACYBP, CAD, CADPS2, CALCOCO2, CALM1, CALML5, CALR, CALU, CAMK1D, CAMK2D, CAMK2G, CAMKK2, CAND1, CANX, CAP1, CAPN1, CAPNS1, CAPRIN1, CAPZA1,
CAPZB, CARM1, CASK, CAT, CAVIN1, CBL, CBR3, CBX3, CCDC124, CCDC47, CCDC50, CCDC85C, CCND1, CCT2, CCT3, CCT4, CCT5, CCT6A, CCT7, CCT8, CD2AP, CD4, CD44, CD9, CDC37,
CDC42, CDC42BPB, CDC42EP1, CDC5L, CDH1, CDIPT, CDK1, CDK2, CDK3, CDK4, CDK5, CDSN, CELF2, CENPV, CEPT1, CFL1, CHAF1B, CHCHD1, CHCHD3, CHCHD6, CHD2, CHD3, CHD4, CHI3L2, CHLSN,
CHMP1A, CHMP1B, CHMP2A, CHMP4B, CHMP5, CHP1, CHTOP, CIRBP, CISD2, CKAP4, CKAP5, CKB, CLGN, CLIC1, CLIC2, CLIC5, CLN3, CLN6, CLNS1A, CLPB, CLPP, CLPX, CLTA, CLTB, CLTC,
CLTCL1, CMSS1, CNBP, CNN2, CNOT1, CNOT9, CNP, CNPY3, COASY, COG3, COG4, COL9A2, COLGALT1, COMMD3, COMT, COPA, COPB1, COPB2, COPE, COPG1, COPG2, COPZ1, COQ8A, CORO1B, CORO1C,
COX15, COX17, COX4I1, COX5A, COX6B1, COX6C, COXFA4, CPAP, CPNE1, CPNE3, CPSF6, CPSF7, CPT1A, CPT2, CRKL, CS, CSE1L, CSNK1A1, CSNK1A1L, CSNK2A1, CSNK2A2, CSNK2B, CSTA, CSTB, CTNNB1,
CTNND1, CTPS1, CTSA, CTSD, CTSH, CTTN, CUL1, CUL3, CUL9, CWC15, CYB5B, CYB5R3, CYC1, CYCS, CYFIP1, CYFIP2, CYP2C8, CYP4Z2P, CYTH1, CYTH2, CYTH3, DAB2, DAD1, DAP3, DARS1,
DAZAP1, DBN1, DBT, DCD, DCTN2, DCTN3, DDB1, DDOST, DDR1, DDX1, DDX17, DDX18, DDX20, DDX21, DDX24, DDX28, DDX39A, DDX39B, DDX3X, DDX41, DDX42, DDX47, DDX5, DDX50, DDX6,
DECR1, DES, DGAT2L7P, DGKK, DGKQ, DHCR24, DHCR7, DHRS2, DHRS7, DHRS7B, DHX15, DHX16, DHX30, DHX36, DHX9, DIAPH1, DICER1, DIDO1, DIMT1, DIS3, DLAT, DLD, DLST, DLX4, DNAJA1,
DNAJA2, DNAJA3, DNAJA4, DNAJB1, DNAJB11, DNAJB2, DNAJB6, DNAJB8, DNAJC10, DNAJC11, DNAJC13, DNAJC7, DNM2, DNMBP, DOCK1, DOCK5, DOCK6, DOK1, DOK7, DPF2, DPM1, DPM3, DPP6, DRG1, DSC1,
DSC2, DSG1, DSG4, DSP, DST, DSTN, DTYMK, DUSP23, DUSP3, DUT, DYNC1H1, DYNC1I2, DYNC1LI1, DYNC1LI2, DYNLL1, E2F1, EBNA1BP2, ECH1, ECI1, ECPAS, ECSIT, EDC4, EED, EEF1A1, EEF1A2,
EEF1B2, EEF1D, EEF1E1, EEF1G, EEF2, EFTUD2, EGFR, EHD1, EHD4, EIF2AK2, EIF2B1, EIF2B2, EIF2B3, EIF2B4, EIF2B5, EIF2D, EIF2S1, EIF2S3, EIF3A, EIF3B, EIF3C, EIF3D, EIF3E, EIF3F, EIF3G,
EIF3H, EIF3I, EIF3K, EIF3L, EIF3M, EIF4A1, EIF4A2, EIF4A3, EIF4E, EIF4G1, EIF4G2, EIF4H, EIF5, EIF5A, EIF5A2, EIF5B, EIF6, ELAVL1, ELMO3, ELOB, ELOC, EMC1, EMD, EMG1, ENDOD1,
ENO1, ENO2, EPAS1, EPB41, EPB41L2, EPCAM, EPDR1, EPHA2, EPHX1, EPN1, EPPK1, EPRS1, EPS15, EPS8, EPS8L2, EPS8L3, ERAL1, ERAP1, ERBB2, ERC1, ERGIC1, ERGIC2, ERGIC3, ERLEC1, ERLIN1,
ERLIN2, ERO1A, ERP29, ERP44, ERRFI1, ESD, ESR1, ESYT1, ESYT2, ETF1, ETFA, ETHE1, EWSR1, EXOC1, EXOC2, EXOC3, EXOC4, EXOC5, EXOC6, EXOC7, EXOC8, EXOSC10, EXOSC3, EXOSC9, EZR,
F7, FAF2, FAM120A, FAM162A, FAM186B, FAM91A1, FANCD2, FANCI, FAR1, FAR2, FARS2, FARSA, FARSB, FASN, FASTKD1, FASTKD2, FAU, FBL, FBXL13, FBXO22, FBXO6, FDFT1, FEN1, FER, FERMT3,
FGD4, FH, FKBP4, FKBP8, FLAD1, FLCN, FLG, FLG2, FLII, FLNA, FLNB, FLNC, FLOT1, FLOT2, FMR1, FN1, FNBP1L, FNIP1, FNTA, FOS, FOXK1, FOXK2, FRMPD3, FSCN1, FSIP1,
FTO, FTSJ3, FUBP1, FUBP3, FUS, FXR2, FYCO1, G3BP1, G3BP2, G6PD, GAA, GABARAP, GABARAPL1, GABARAPL2, GADD45GIP1, GAK, GALE, GALK1, GANAB, GAPDH, GAR1, GARS1, GART, GATAD2A, GBF1,
GCDH, GCN1, GDI2, GEMIN2, GEMIN4, GEMIN5, GFAP, GGH, GID8, GIGYF1, GIGYF2, GLDC, GLG1, GLO1, GLRX3, GLS, GLUD1, GLUD2, GLYR1, GM2A, GMPS, GNA11, GNAI1, GNAI2, GNAI3,
GNAS, GNB1, GNB1L, GNB2, GNB3, GNB4, GNL3, GNPAT, GOLGB1, GOLIM4, GOLPH3, GOPC, GOSR1, GOSR2, GOT2, GPC6, GPI, GPRC5A, GRB2, GRIPAP1, GRPEL1, GRSF1, GRWD1, GSK3A, GSK3B,
GSN, GSTK1, GSTO1, GSTP1, GTF2B, GTF2F1, GTF2I, GTF3C1, GTF3C3, GTF3C4, GTF3C5, GTF3C6, GTPBP10, GTPBP4, GUCY2F, GYG1, GYS1, H1-10, H1-2, H1-4, H1-5, H2AC1, H2AC19, H2AC4, H2AZ2,
H2BC11, H2BC12L, H2BC13, H2BC21, H2BC3, H2BC7, H3-4, H4C6, HACD3, HADHA, HADHB, HARS2, HAX1, HBA2, HBE1, HBG1, HBG2, HBZ, HCFC1, HDAC1, HDAC5, HDAC6, HDHD5, HEATR1, HELLS,
HERC2, HGS, HIGD1A, HIP1R, HK1, HK2, HLA-A, HLA-B, HLA-C, HLA-H, HM13, HMGA1, HMGB1, HMGB2, HNF4A, HNRNPA0, HNRNPA1, HNRNPA2B1, HNRNPA3, HNRNPAB, HNRNPC, HNRNPCL1, HNRNPD, HNRNPDL, HNRNPF,
HNRNPH1, HNRNPH2, HNRNPH3, HNRNPK, HNRNPL, HNRNPM, HNRNPR, HNRNPU, HNRNPUL1, HOOK1, HP1BP3, HPRT1, HRNR, HSD17B10, HSD17B12, HSD17B4, HSDL2, HSP90AA1, HSP90AA2P, HSP90AB1, HSP90AB2P, HSP90B1, HSPA1B, HSPA1L, HSPA4,
HSPA4L, HSPA5, HSPA6, HSPA7, HSPA8, HSPA9, HSPB1, HSPBP1, HSPD1, HSPE1, HSPG2, HSPH1, HTT, HUWE1, HYOU1, IARS1, IDI1, IDS, IFIH1, IFT54, IGF2BP1, IGF2BP2, IGF2BP3, IGF2R, IGHA1,
IGHG1, IGHG2, IGHM, IGKC, IGKV1-5, IKBKE, ILF2, ILF3, ILK, ILKAP, IMMT, IMPDH2, INPPL1, INSR, IPCEF1, IPO11, IPO4, IPO5, IPO7, IQGAP1, IQGAP2, IQGAP3, IQSEC1, IRAK1, IRGQ,
IRS4, ISCA1, IST1, ITGA2, ITGA4, ITGA5, ITGA6, ITGAL, ITGAV, ITGB1, ITGB2, ITGB4, ITM2B, JAK1, JUP, KANK2, KARS1, KBTBD6, KCNH2, KDELR2, KEAP1, KHSRP, KIAA2013, KIDINS220, KIF1A,
KIF20B, KIF2A, KIF2C, KIF4A, KIF5B, KIFC1, KIR3DL1, KIR3DL2, KLC1, KLC2, KLC4, KLHL12, KPNA2, KPNB1, KRAS, KRR1, KRT1, KRT10, KRT13, KRT14, KRT15, KRT16, KRT17, KRT18, KRT19,
KRT2, KRT24, KRT3, KRT31, KRT33B, KRT35, KRT36, KRT4, KRT5, KRT6A, KRT6B, KRT6C, KRT7, KRT71, KRT75, KRT76, KRT77, KRT78, KRT8, KRT80, KRT82, KRT85, KRT9, KRTCAP2, KTN1,
KYAT3, LAGE3, LAMB2, LAMP1, LANCL1, LARP1, LARP4B, LARS1, LAS1L, LASP1, LBR, LCK, LCP1, LDHA, LDHAL6A, LDHB, LDLR, LETM1, LETM2, LGALS1, LGALS3, LGALS3BP, LGALS4, LGALS7B, LGMN,
LGR5, LIMA1, LIN7A, LIN7C, LLGL2, LMAN1, LMAN2, LMNA, LMO7, LONP1, LONRF3, LRBA, LRCH4, LRP10, LRPPRC, LRRC15, LRRC47, LRRC59, LRRK2, LSM12, LSM2, LSM3, LUC7L2, LYAR, LYPLA1,
LYPLA2, LYPLAL1, LYZ, LZTR1, M6PR, MACF1, MACROD1, MACROH2A1, MAD2L1, MAGED1, MAGED2, MAIP1, MALSU1, MAP1A, MAP1B, MAP1LC3B, MAP1S, MAP2K3, MAP2K4, MAP3K10, MAP3K11, MAP4, MAPK1, MAPK14, MAPK3,
MAPK7, MAPK8, MAPK8IP3, MAPKAPK3, MAPRE1, MAPRE2, MARCKS, MARCKSL1, MARK2, MARK3, MARK4, MARS1, MAT2A, MATR3, MBD3, MBNL1, MCAT, MCCC2, MCF2L, MCM2, MCM3, MCM4, MCM5, MCM6, MCM7,
MCU, MDH2, MDM2, MDN1, ME2, MEF2C, MELK, MEMO1, MESD, METTL17, MGME1, MGMT, MGST1, MICOS13, MIF, MLEC, MLF2, MLLT11, MMAB, MME, MMGT1, MMP2, MMS19, MMUT, MOGS,
MOSPD2, MOV10, MPP1, MPP2, MRE11, MRM1, MRM3, MRPL1, MRPL10, MRPL11, MRPL12, MRPL13, MRPL14, MRPL15, MRPL16, MRPL17, MRPL18, MRPL19, MRPL2, MRPL20, MRPL21, MRPL22, MRPL24, MRPL27, MRPL28,
MRPL3, MRPL32, MRPL37, MRPL38, MRPL39, MRPL4, MRPL40, MRPL41, MRPL43, MRPL44, MRPL45, MRPL46, MRPL47, MRPL48, MRPL49, MRPL50, MRPL51, MRPL54, MRPL55, MRPL58, MRPL9, MRPS10, MRPS11, MRPS14, MRPS15,
MRPS16, MRPS17, MRPS18A, MRPS18B, MRPS2, MRPS21, MRPS22, MRPS23, MRPS24, MRPS25, MRPS26, MRPS27, MRPS28, MRPS30, MRPS31, MRPS34, MRPS35, MRPS5, MRPS6, MRPS7, MRPS9, MRRF, MRTO4, MSH2, MSH5,
MSH6, MSI2, MSN, MTA1, MTA2, MTG1, MTHFD1, MTHFD2, MTIF2, MTOR, MTPAP, MTPN, MTRES1, MVP, MX1, MYBBP1A, MYDGF, MYH10, MYH14, MYH9, MYL1, MYL12A, MYL12B, MYL4, MYL6,
MYO18A, MYO1B, MYO1C, MYO1D, MYO1E, MYO7B, MYOD1, MYOF, NAA15, NAA38, NACA, NACA4P, NAP1L1, NAP1L4, NAPA, NAPG, NARS1, NAT1, NAT10, NBR1, NCAPG, NCBP1, NCLN, NCOA7, NCOR1,
NDUFA13, NDUFA2, NDUFA5, NDUFA8, NDUFA9, NDUFAF3, NDUFAF4, NDUFB10, NDUFB4, NDUFS1, NDUFS2, NDUFS3, NDUFS7, NDUFS8, NDUFV1, NDUFV2, NECAP2, NEDD4, NEK9, NFKB1, NGLY1, NGRN, NHP2, NIBAN2, NIF3L1,
NIPSNAP1, NIPSNAP2, NME1, NME2P1, NME4, NOA1, NOC3L, NOM1, NOMO2, NOMO3, NONO, NOP2, NOP56, NOP58, NPEPPS, NPM1, NQO1, NQO2, NRAS, NRBP1, NSDHL, NSF, NSMAF, NSMCE3, NSUN2,
NSUN4, NTPCR, NUAK1, NUCLEOLIN, NUDC, NUDT1, NUDT21, NUDT4, NUMA1, NUP107, NUP133, NUP155, NUP160, NUP188, NUP205, NUP210, NUP214, NUP50, NUP88, NUP93, NXF1, OAT, OLA1, OS9, OSBP,
OSBPL10, OSBPL8, OSGEP, OXA1L, P4HB, PA2G4, PABPC1, PABPC3, PABPC4, PABPN1, PACS1, PAFAH1B2, PAFAH1B3, PAICS, PAIP2, PAK1IP1, PARP1, PARS2, PBDC1, PBRM1, PCBD1, PCBP1, PCBP2, PCCB, PCM1,
PCMT1, PCNA, PCYOX1, PDAP1, PDCD10, PDCD4, PDCD5, PDCD6, PDCD6IP, PDHA1, PDHB, PDIA3, PDIA4, PDIA6, PDK3, PDLIM5, PDPK1, PDS5A, PDS5B, PDXK, PDZD8, PEBP1, PEF1, PELO, PELP1,
PFDN2, PFKL, PFKP, PFN1, PFN2, PGAM1, PGAM2, PGAM5, PGK1, PGM3, PGRMC1, PGRMC2, PHB2, PHF3, PHF5A, PHGDH, PHLDB1, PI4KA, PICALM, PIGK, PIGS, PIK3C2B, PIK3R1, PIK3R2, PIM1,
PIN1, PIP, PIP4K2A, PITPNA, PITPNB, PKDREJ, PKM, PKN1, PKN2, PKP1, PKP2, PLA2G4A, PLA2G4B, PLEC, PLEK2, PLEKHA2, PLEKHA5, PLEKHA7, PLEKHF2, PLEKHG3, PLEKHH1, PLIN3, PLLP, PLOD1, PLOD3,
PLRG1, PLS1, PLS3, PLSCR1, PMPCA, PMPCB, PMVK, PNKD, PNP, PNPT1, POF1B, POLD1, POLDIP2, POLR1A, POLR1C, POLR2A, POLR2C, POLR2E, POLR2H, POLRMT, POTEE, PPA1, PPIA, PPIB, PPID,
PPIF, PPIH, PPIL1, PPL, PPM1A, PPP1CA, PPP1CB, PPP1CC, PPP1R7, PPP1R9B, PPP2CA, PPP2CB, PPP2R1A, PPP2R1B, PPP2R2A, PPP2R2B, PPP2R5C, PPP2R5E, PPP3CB, PPP4R3A, PPP5C, PPP6C, PPP6R3, PPT1, PRAF2,
PRDX1, PRDX2, PRDX3, PRDX4, PRDX5, PRDX6, PRKAA1, PRKAA2, PRKAB1, PRKAB2, PRKACA, PRKAG1, PRKAG2, PRKAR2A, PRKCA, PRKCB, PRKCD, PRKCI, PRKCSH, PRKDC, PRMT1, PRMT5, PRORP, PRPF19, PRPF3,
PRPF38B, PRPF39, PRPF4, PRPF6, PRPF8, PRPH, PRPS2, PRRC2C, PSEN1, PSMA1, PSMA2, PSMA3, PSMA4, PSMA5, PSMA6, PSMA7, PSMB1, PSMB2, PSMB3, PSMB4, PSMB5, PSMB6, PSMC1, PSMC2, PSMC3,
PSMC4, PSMC5, PSMC6, PSMD1, PSMD11, PSMD12, PSMD13, PSMD2, PSMD3, PSMD4, PSMD5, PSMD6, PSME3, PSMG1, PSMG2, PSPC1, PTBP1, PTCD1, PTCD3, PTGES2, PTGES3, PTGS2, PTK2, PTK2B, PTMA,
PTP4A1, PTPN1, PTPN11, PTPN23, PTPN9, PTRH2, PUF60, PUM1, PURA, PUS1, PUSL1, PWP1, PYCR1, PYCR2, PYGB, PYGL, QARS, QKI, QPCT, RAB10, RAB11A, RAB11B, RAB11FIP5, RAB13, RAB14,
RAB15, RAB17, RAB18, RAB19, RAB1A, RAB1B, RAB21, RAB23, RAB2A, RAB2B, RAB33B, RAB35, RAB39A, RAB3GAP1, RAB43, RAB5A, RAB5B, RAB5C, RAB5IF, RAB6A, RAB7A, RAB8A, RAB9A, RABAC1, RABEP1,
RABGAP1, RABL3, RABL6, RAC1, RAC2, RACGAP1, RACK1, RAD23A, RAE1, RAF1, RALA, RALB, RALY, RAN, RANBP1, RANBP17, RANBP2, RANBP6, RANBP9, RANGAP1, RAP1A, RAP1B, RAP1GDS1, RAP2B, RAPGEF4,
RAPH1, RARS1, RARS2, RASL11A, RASSF5, RAVER1, RB1, RBBP4, RBBP6, RBBP7, RBFA, RBL1, RBL2, RBM10, RBM12, RBM14, RBM28, RBM3, RBM34, RBM39, RBM4, RBM4B, RBMX, RBMXL2, RBX1,
RCBTB1, RCC1, RCC1L, RCC2, RCN1, RCN2, RDX, RELA, REPS1, RER1, RFC1, RFC2, RFC3, RFC4, RFT1, RHBDD2, RHEB, RHOA, RHOC, RHOT1, RHOT2, RIF1, RIMS1, RINT1, RMND1,
RNF149, RNF2, RNF5, RNH1, RO60, RPA1, RPA2, RPL10, RPL10A, RPL10L, RPL11, RPL12, RPL13, RPL13A, RPL14, RPL15, RPL17, RPL18, RPL18A, RPL19, RPL21, RPL22, RPL23, RPL23A, RPL24,
RPL26, RPL27, RPL27A, RPL28, RPL29, RPL3, RPL30, RPL31, RPL32, RPL34, RPL35, RPL35A, RPL36, RPL37A, RPL38, RPL4, RPL5, RPL6, RPL7, RPL7A, RPL8, RPLP0, RPLP1, RPLP2, RPN1,
RPN2, RPS10, RPS11, RPS12, RPS13, RPS14, RPS15, RPS15A, RPS16, RPS17, RPS18, RPS19, RPS2, RPS20, RPS21, RPS23, RPS24, RPS25, RPS26, RPS27, RPS28, RPS29, RPS3, RPS3A, RPS4X,
RPS4Y1, RPS5, RPS6, RPS6KA1, RPS6KA3, RPS6KA4, RPS6KA5, RPS6KA6, RPS7, RPS8, RPS9, RPSA, RPTN, RPUSD3, RPUSD4, RRAS, RRAS2, RRBP1, RRP1, RSF1, RSL1D1, RSU1, RTCB, RTN3, RTN4,
RTRAF, RUVBL1, RUVBL2, S100A10, S100A11, S100A14, S100A16, S100A2, S100A7, S100A8, S100A9, SACM1L, SAFB, SAFB2, SAMHD1, SAR1A, SARNP, SARS1, SARS2, SART3, SCAMP1, SCAMP2, SCAMP3, SCARB2, SCCPDH,
SCFD1, SCFD2, SCN8A, SCO2, SCP2, SCRIB, SDCBP, SDF2, SDF2L1, SDF4, SDHA, SDHB, SDHC, SDHD, SEC22B, SEC23A, SEC23B, SEC24A, SEC24B, SEC24C, SEC31A, SEC61A1, SEC61A2, SEC61B, SEC62,
SEH1L, SEL1L, SENP3, SEPTIN10, SEPTIN11, SEPTIN14, SEPTIN2, SEPTIN7, SEPTIN8, SEPTIN9, SERBP1, SERPINB13, SERPINB2, SERPINB3, SERPINB4, SERPINH1, SET, SF1, SF3A1, SF3A3, SF3B1, SF3B2, SF3B3, SF3B4, SFN,
SFPQ, SFT2D3, SFXN1, SFXN4, SGIP1, SGK3, SGPL1, SHB, SHMT1, SHMT2, SIGMAR1, SIK2, SIK3, SIN3A, SIPA1, SKP1, SKP2, SLC16A1, SLC1A5, SLC25A1, SLC25A10, SLC25A11, SLC25A12, SLC25A13, SLC25A18,
SLC25A19, SLC25A21, SLC25A22, SLC25A24, SLC25A3, SLC25A33, SLC25A4, SLC25A5, SLC25A6, SLC2A1, SLC30A9, SLC37A4, SLC39A7, SLC3A2, SLC4A5, SLC7A5, SLFN5, SLIRP, SMAD2, SMAD4, SMAP1, SMAP2, SMARCA2, SMARCA4, SMARCA5,
SMARCB1, SMARCC1, SMARCC2, SMC1A, SMC2, SMC3, SMC4, SMCHD1, SMG5, SNAP23, SNAP29, SNAPIN, SND1, SNF8, SNPH, SNRNP200, SNRNP27, SNRNP70, SNRPA, SNRPA1, SNRPB, SNRPC, SNRPD1, SNRPD2, SNRPD3,
SNRPE, SNRPF, SNRPG, SNU13, SNX1, SNX12, SNX13, SNX14, SNX2, SNX3, SNX4, SNX5, SPAG5, SPCS2, SPCS3, SPECC1L, SPR, SPRTN, SPTAN1, SPTBN1, SPTBN4, SPTLC1, SPTLC2, SQOR, SQSTM1,
SRI, SRM, SRP14, SRP54, SRP72, SRP9, SRPK1, SRPRB, SRRM2, SRRT, SRSF1, SRSF10, SRSF11, SRSF2, SRSF3, SRSF4, SRSF5, SRSF6, SRSF7, SRSF9, SSB, SSBP1, SSR1, SSR3, SSR4,
SSRP1, ST13, STAG1, STAM, STAMBPL1, STARD10, STARD5, STAT1, STAT2, STAT3, STAT5B, STAU1, STBD1, STEAP3, STIP1, STK10, STK3, STK4, STMN1, STOM, STOML2, STON2, STRAP, STRBP, STT3A,
STUB1, STX12, STX16, STX17, STX18, STX3, STX4, STX5, STXBP2, STXBP3, STXBP5, SUB1, SUCLA2, SUMO2, SUMO4, SUN1, SUPT16H, SUPT5H, SUPV3L1, SURF4, SUZ12, SV2A, SWAP70, SYK, SYNCRIP,
SYNE1, SYNE2, SYNGR1, SYNJ2BP, TACSTD2, TAF1, TAF15, TAGLN2, TALDO1, TANK, TAP1, TAP2, TARDBP, TARS1, TARS2, TBC1D2B, TBC1D4, TBK1, TBKBP1, TBL1X, TBL1XR1, TBL2, TCEAL2, TCERG1, TCP1,
TEC, TECR, TEFM, TELO2, TENM3, TEX10, TF, TFAM, TFB1M, TFB2M, TFG, TFRC, TGM1, TGM2, TGM3, THEM6, THNSL1, THOC1, THOC2, THOC6, TIA1, TIAL1, TIMM10, TIMM13, TIMM21,
TIMM23, TIMM50, TIMM8A, TIMM8B, TIMM9, TIMMDC1, TJP1, TJP2, TK1, TKT, TLN1, TLN2, TM9SF1, TM9SF2, TMC1, TMED10, TMED2, TMED9, TMEM109, TMEM160, TMEM205, TMEM33, TMEM38B, TMLHE, TMOD2,
TMOD3, TMPO, TMX1, TMX3, TNFAIP2, TNFAIP8, TNIK, TNK1, TNK2, TNPO1, TNPO2, TNPO3, TNRC6B, TNS2, TOM1, TOMM22, TOMM34, TOMM40, TOMM70, TOP1, TOR1AIP1, TP53, TP53BP1, TP53BP2, TPD52,
TPD52L2, TPI1, TPM1, TPM3, TPM4, TPR, TPX2, TRA2A, TRAFD1, TRAP1, TRAPPC3, TRAPPC4, TRBC1, TRBV12-3, TRIM21, TRIM24, TRIM28, TRIM45, TRIP13, TRMT10C, TRRAP, TRUB2, TSFM, TSLIG3A, TSPAN8,
TSR2, TTBK2, TTC1, TTC28, TTC39B, TTC4, TTC9C, TTLL12, TTN, TUBA1A, TUBA1B, TUBA1C, TUBA4A, TUBB, TUBB1, TUBB2A, TUBB2B, TUBB3, TUBB4A, TUBB4B, TUBB6, TUBG1, TUFM, TUT4, TWNK,
TXLNA, TXLNG, TXN, TXNDC5, TYMS, U2AF1, U2AF2, U2SURP, UBA1, UBA5, UBA52, UBAP2L, UBASH3B, UBB, UBC, UBE2C, UBE2L3, UBE2M, UBE2N, UBE2NL, UBE2S, UBE3C, UBL4A, UBL5, UBR4,
UCHL3, UCK2, UFL1, UGGT1, UGGT2, UHRF1, UIMC1, ULK3, UNC45A, UNC80, UNC93B1, UPF1, UQCRC1, UQCRC2, UQCRFS1, URGCP, USE1, USH1C, USP15, USP39, USP7, USP8, USP9X, VAC14, VAMP3,
VAMP7, VAMP8, VAPA, VAPB, VARS1, VARS2, VASP, VAT1, VAV2, VCAM1, VCL, VCP, VDAC1, VDAC2, VDAC3, VIM, VIPAS39, VPS16, VPS18, VPS25, VPS26A, VPS28, VPS29, VPS33A, VPS33B,
VPS35, VPS36, VPS37B, VPS4A, VPS4B, VPS51, VSIG8, VSNL1, VTA1, VTI1A, VTN, WASF1, WASF2, WASHC2A, WASL, WBP2, WDR11, WDR18, WDR45, WDR45B, WDR48, WDR5, WDR6, WDR62, WDR77,
XPNPEP3, XPO1, XPO4, XPO5, XPO7, XPOT, XRCC5, XRCC6, XRN2, YAE1, YARS2, YBEY, YBX1, YBX3, YES1, YME1L1, YTHDC2, YTHDF2, YWHAB, YWHAE, YWHAG, YWHAH, YWHAQ, YWHAZ, ZC3H15,
ZFPL1, ZFYVE1, ZMPSTE24, ZNF207, ZNF326, ZNF638, ZNG1F, ZW10, ZWILCH, ZWINT, ZYX

Gene list: PHB
prohibitin. This gene is evolutionarily conserved, and its product is proposed to play a role in human cellular senescence and tumor suppression. Antiproliferative activity is reported to be localized to the 3' UTR, which is proposed to function as a trans-acting regulatory RNA. Several pseudogenes of this gene have been identified. Alternative splicing results in multiple transcript variants. [provided by RefSeq, Jul 2013] (NCBI Entrez Gene Database, 5245)
Link: http://www.ncbi.nlm.nih.gov/gene/5245
